PRDM2 (PR/SET domain 2)
Homo sapiens, ChEA3 tissue library, colon

Content: genes co-expressed with the factor in samples of this tissue

Co-expressed genes (300):
EP300, KMT2E, ITSN2, HIVEP2, CBLB, ATOSA, ATXN7, KAT6B, NR3C1, HIVEP1, MDFIC, FNBP1, AFF1, SFMBT2, ITGA4, KLF7, BRD4, UTRN, FOXO1, DOCK10, CREBBP, AKAP13, MAML2, BICRAL, CYLD,
ARID4A, ARHGEF6, WNK1, TAB2, MEF2A, TLE4, XYLT1, ATF7, RORA, NCOA3, FAM193A, DPYD, MARF1, YPEL5, ITPR1, LRRFIP1, WDR26, TBC1D9, CELF2, HIPK1, AKT3, ZEB2, SLC12A6, ZC3H7A, PLCL1,
RNF38, ANKRD12, RAB30, NPIPB4, IDS, ATP10D, FAM13B, ETV6, SSH2, SYNJ1, LYST, NCKAP1L, SATB1, GIT2, PCDHGB3, CH17-472G23.4, SMARCA2, FOXN3, NCOA1, FCHSD2, RNF19A, CRTC3, ERC1, ZMIZ1, LDLRAD4,
SETD2, DOCK11, AFF3, UVRAG, PNRC1, R3HDM2, DENND4A, JMJD1C, PRKG1, KMT2C, IGF1R, SOS1, ATF7IP, ETS1, MEF2C, ZSWIM6, MTRNR2L8, RGPD2, ZNF354C, ITPKB, SNRK, RCOR3, ABCA1, AAK1, ARID5B,
GNB4, FMNL3, SYNE3, ARNT, ZEB1, SEC63, ARHGAP31, PLXDC2, DAPK1, EIF4G3, RP11-686D22.7, BTG1, NFATC2, ZNF831, GVINP1, MIDEAS, QKI, KDM2A, MYADM, SETBP1, NUP214, CDK14, DENND3, CREB3L2, KLF12,
ZNF841, RP11-384K6.6, CHL1, MTRNR2L6, RAB8B, CTTNBP2NL, CEP85L, PELI2, KAT2B, SH2B3, ROCK1, SPART, DLC1, RAPGEF1, AFF4, DOCK2, RBMS1, ELMO1, BRD10, ATP8B2, DISC1, STK17B, GPRIN3, RUBCN, LIFR,
RAPH1, LRRC8C, ARID1A, ELK4, GPRASP1, HERC1, CCDC88A, ZFC3H1, EIF2AK3, RP11-488L18.4, SUSD6, RNF213, GAB2, INO80D, SNX19, LATS1, PCDHGA7, ARHGAP17, IRAK3, GNG2, MACF1, MTRNR2L12, SASH1, SNX29, KDM6A,
FILIP1L, YY1AP1, KMT2A, MBNL1, PLEKHA2, POGZ, GOLGA8N, BCL2, CENPUP2, HECA, BOD1L1, PRKCA, EPG5, RUFY3, NSD3, SPDYE2, PTPN22, FBXO11, ERN1, GAB1, AHR, BMPR2, MRC1, TNRC6A, ZCCHC2,
SRSF5, ADAMTSL4, DOCK4, KDM6B, NCOA6, RASA4, CCDC50, IL6ST, NCAM2, PLEKHO1, CACNA2D1, DCHS1, NUMB, ECM2, TNFAIP3, NIPBL, OGFRL1, ZNF134, CPEB4, ZNF569, SECISBP2L, WASF2, PTPRM, SLFN11, IQSEC1,
SVIL2P, MTMR10, ZNF609, RNF111, WWC3, HECTD4, HEG1, HMCN1, IFI16, MTRNR2L1, RBMS1P1, CCDC80, DOCK8, ARSB, ST8SIA4, SLIT2, SPDYE16, HIPK2, SLC8A1, ZNF160, GATAD2B, TMEM131, ZNF532, SCN9A, MPDZ,
ITGA9, SYNRG, SLIT3, EMILIN2, KLF9, WIPF1, TBC1D2B, KLHL6, CPEB2, AC013264.1, XRN1, ELF1, PIK3CA, RAB11FIP1P1, ZC3HAV1, CSGALNACT2, DAB2, EPS15, ELL2, RIMKLB, SH3BP5, UBE4B, ZNF350, BMF, TCF4,
FOSL2, NIPAL4, EHD3, F13A1, IQCN, STARD13, HELZ, FBN1, TNRC6B, FAT4, IFNAR2, CLK1, RERE, ZBTB4, WDR7, IRF8, YPEL2, CXCR4, RGPD8, ZNF592, WDFY4, IKZF1, CD84, ZFP28, RP11-188C12.2
